# sulfate adenylyltransferase (ATP) activity

Organism: Candidozyma auris
Source: Gene Ontology annotations
Aspect: molecular function
Evidence codes: IEA electronic annotation

Catalysis of the reaction: sulfate + ATP + H+ = adenosine 5'-phosphosulfate + diphosphate.

Genes annotated directly (1):
- CJI97_001895: enables, IEA

Identifier: GO:0004781
Synonyms: ATP:sulfate adenylyltransferase activity; sulphate adenylyltransferase (ATP) activity
Parent terms: is a sulfate adenylyltransferase activity
